# alpha-1,3-mannosyltransferase activity

Organism: Candida albicans SC5314
Source: Gene Ontology annotations
Aspect: molecular function
Evidence codes: IBA biological aspect of ancestor

Catalysis of the transfer of a mannose residue to an oligosaccharide, forming an alpha-(1->3) linkage.

Genes annotated directly: enables, IBA (7):
MNN14, MNN13, MNT4, ALG2, MNN1, MNN12, MNN15

Further genes annotated to more specific terms (1):
CAALFM_C604340WA

Identifier: GO:0000033
Parent terms: is a mannosyltransferase activity
Child terms with annotated genes: dol-P-Man:Man(5)GlcNAc(2)-PP-Dol alpha-1,3-mannosyltransferase activity (1)
